glycerol channel activity
Homo sapiens, Gene Ontology annotations

Enables the energy-independent facilitated diffusion of glycerol through a transmembrane aqueous pore or channel.

Identifier: GO:0015254
Parent terms: is a glycerol transmembrane transporter activity; is a channel activity
Aspect: molecular function
Evidence codes: EXP inferred from experiment; IBA biological aspect of ancestor; IDA direct assay; IEA electronic annotation; IMP mutant phenotype

Genes annotated directly (6):
- AQP3 (aquaporin 3 (Gill blood group)): enables, IDA PMID:17943189; IDA PMID:30420639; IBA; IEA
- AQP10 (aquaporin 10): enables, IDA PMID:12084581; IDA PMID:30420639; IBA; IEA
- AQP7B (aquaporin 7B): enables, IBA; IEA
- AQP7 (aquaporin 7): enables, IDA PMID:11952783; IDA PMID:30420639; EXP PMID:9405233; IBA; 1 more
- AQP9 (aquaporin 9): enables, EXP PMID:10564231; IDA PMID:10564231; EXP PMID:18762715; IDA PMID:30420639; 2 more
- AQP11 (aquaporin 11): enables, IMP PMID:24845055

Shown not to apply (1):
- AQP9 : enables, IDA PMID:9514918
